Set: Noninfiltrating Intraductal Carcinoma
Species: Homo sapiens
Database: Enrichr library DisGeNET
Set type: genes associated with a disease
Resource: https://www.disgenet.org

Genes (286):
ACTB, ADIPOQ, ADIPOR1, ADIPOR2, AGT, AGTR1, AKR1C3, AKT1, ALDH1A1, ALDH5A1, AMACR, ANIB1, AR, ATM, ATP6AP2, AURKA, AVP, BAG1, BCL2, BCL6, BCL9, BLTP2, BNIP3, BNIP3L, BRCA1,
BRCA2, BRMS1, CA9, CACNB1, CASP14, CAV1, CBX7, CCN5, CCND1, CCND2, CD33, CD34, CD44, CD82, CD86, CDH1, CDH11, CDH13, CDKN1A, CDKN1B, CDKN2A, CHEK1, CISH, CKAP4, CLDN1,
CLDN7, CLU, COL11A1, COL5A2, COPS5, COX8A, CREBBP, CSK, CST6, CTCF, CTLA4, CTNNB1, CXCL12, CXCR4, DAPK3, DDR2, DEPDC1, DIRAS3, DOK4, DUSP6, EGFR, EIF2AK3, EIF4E, EIF4EBP1, ELF3,
EPCAM, ERBB2, ERBB3, ERBB4, EREG, ESR1, ESR2, EZH2, FASN, FAT1, FBL, FGFR1, FHIT, FHL2, FLOT2, FLT1, FOXC1, FOXO3, FOXP3, FST, GAB2, GATA4, GRB7, GSN, GSTP1,
HEATR6, HGF, HIF1A, HOTAIR, HOXA5, HPGDS, HPSE, HSD17B7, HSPB1, HSPB2, HSPB3, ICAM1, IGFBP3, IGFBP7, IL2RA, IRF1, IRF5, IRS1, IRS2, ISG20, ITGA4, KCNQ1OT1, KDM2A, KIT, KLK10,
KPNA2, KRT14, KRT15, KRT19, KRT5, LDHB, LEPR, LGALS3, LMLN, LMNA, LOX, LPCAT1, LPXN, MEMO1, MET, MIP, MIR140, MIR183, MIR21, MIR557, MIR98, MKI67, MME, MMP1, MMP11,
MMP13, MMP8, MMP9, MRC2, MSH6, MSMB, MST1, MT-CO2, MTA1, MUC1, MYC, NCOA2, NCOA3, NCOR1, NCOR2, NEFL, NEK2, NEU1, NEURL1, NME1, NOD2, NOTCH1, NPDC1, NQO1, NR5A2,
NRDC, NRG1, NRIP1, NRP1, NUDT2, OPN1LW, OTUD4, P2RX5, PAG1, PAK1, PARP1, PAX5, PAX6, PCBP4, PDCD4, PDZK1IP1, PECAM1, PELP1, PGR, PIK3CA, PIK3CB, PIK3CD, PIK3CG, PLAU, PLG,
PMS2, PNO1, PON1, POTEF, PPP2R2B, PSMD10, PTBP1, PTCH1, PTEN, PTGER2, PTGS2, PTHLH, PTP4A3, PYCARD, RAC1, RAP1A, RASSF1, RBM39, RBMS3, RBP1, RPE65, RUNX3, S100A1, S100A7, S100A8,
S100A9, S100B, SAGE1, SCGB3A1, SDC1, SEC23B, SERPINB5, SERPINE1, SFRP1, SIAH2, SIM2, SIRT6, SIX1, SLC12A9, SLC22A3, SLC2A1, SLIT2, SMAD4, SMR3B, SNCG, SOX2, SOX9, SPAG11A, SPAG11B, SREBF1,
SRRM2, STARD3, STAT1, STAT5A, STAT5B, STS, SULF1, SULF2, SULT1E1, SYK, TBPL1, TERF2, TERT, TET2, TFAP2A, THOC1, TIE1, TIPARP, TLE1, TMEFF2, TMPRSS13, TNC, TOP2A, TP53, TP63,
TRIM62, TRPS1, TUBA1B, TWIST1, UVRAG, VASH1, VEGFA, VIM, WNT1, WNT5A, WWOX
